PMS1 human tf ARCHS4 coexpression
Homo sapiens, Enrichr library ARCHS4 TFs Coexp

Set type: genes whose expression correlates most with the named gene across public RNA-seq samples
Resource: http://amp.pharm.mssm.edu/archs4

Genes (299):
ABHD17AP3, ABRAXAS1, AC022182.2, AC092646.2, ACP1, AK6, ANAPC10, ANAPC13, ANKRD18CP, ANP32E, ARMC1, ASAH2B, ATAD5, B3GNT5, BAG4, BARD1, BCAT1, BCCIP, BEND3, BET1, BLM, BMS1P1, BTF3L4, C11orf58, C18orf54,
CALM2, CASP8AP2, CBR4, CBX5, CCDC138, CCDC150, CCDC169, CCDC77, CCDC90B, CCNG1, CCNJ, CD164, CDC123, CDCA7, CDCA7L, CENPK, CENPU, CEP20, CEP57, CETN3, CFL1P1, CHEK1, CHEK2, CIBAR1, CNBP,
CNOT10, CNOT7, COPS8, CRIPTO3, CTD-2021K4.1, CXADR, CYSLTR2, DARS1, DCAF13, DCP2, DCUN1D1, DENR, DNAAF2, DNAH14, DNAJB14, DNTTIP2, DPY30, DUSP12, DZANK1, EEF1E1, EIF3E, EIF3M, EIF4E, ENOPH1, ESCO1,
ESD, ETNK1, EXOSC3, EXOSC8, EXOSC9, EXTL2, FAM117B, FAM161A, FANCL, FARSB, FKBP3, FKBP4P1, FKBP7, FNBP1L, FYTTD1, G2E3, GEMIN2, GINS1, GINS2, GLMN, GMNN, GNAI3, GPBP1, GTF2A2, GTF2E1,
GULP1, H2AZ1, HACD3, HAT1, HAUS1, HAUS3, HDAC2, HELLS, HIBCH, HMGB1, HMGN2, HMGN3, HNRNPA1, HNRNPDL, HNRNPH1, HPF1, HPRT1, ICE2, IFT81, KATNBL1, KLHL7, KNOP1, LDHB, LSM3, LSM5,
LSM8, LZTFL1, MAD2L1, MED12L, MED21, MED4, METAP2, METTL5, MIS18BP1, MMS22L, MOB4, MORF4L1, MPHOSPH6, MRPL22, MRPL32, MRPL42, MRPS14, MRPS17, MRPS18C, MRPS9, MSH2, MSH6, MTAP, MTF2, NAA25,
NAE1, NASP, NCBP2, NDUFB6, NEDD1, NFYB, NHLRC3, NPM1, NR6A1, NRIP1, NUFIP1, NUP37, NUP54, OR4A14P, ORC3, OSTC, PAICS, PAIP2, PARPBP, PAXBP1, PCLAF, PFN1P8, PFN2, POLD3, PPAT,
PPIAP20, PPIAP7, PPIP5K2, PPWD1, PRIM1, PRPF40A, PSIP1, PSMA2, PSMA3, PSMA4, PSMD14, PTBP2, PUM3, RAN, RANBP17, RBM7, RCHY1, RFC3, RFC4, RIF1, RNF138, RO60, RP11-159F24.2, RP11-345J4.5, RP11-460N11.2,
RPA3, RPE, RPL15, RPL5, RPS4XP5, RSL24D1, S100PBP, SAAL1, SCAI, SCFD1, SDAD1, SEH1L, SINHCAF, SKA2, SKP1, SLC30A7, SLC39A10, SMARCAD1, SMARCE1, SMC3, SMU1, SNRPE, SNRPF, SNRPG, SNX29P1,
SP4, SRP14, SRP9, SRSF10, SRSF3, SRSF7, SSB, SSBP1, STAU2, STMN1, STMP1, SUB1, SUMO1, SUMO2, SUV39H2, SYT14, TAF9, TATDN1, TCEAL8, TDG, TERF1, THYN1, TIMCC, TIPIN, TMED7,
TMEM167A, TMEM170A, TMEM209, TMTC3, TMX1, TOMM5, TRMT10C, TSPAN6, TTC14, TTF1, UBA3, UBE2D3, UBE2V2, UGGT2, UMPS, VPS29, VRK1, VTA1, WDHD1, WDR12, XRCC5, XRN2, ZBTB26, ZCCHC9, ZDHHC13,
ZEB2, ZFAND6, ZFP82, ZGRF1, ZMAT1, ZMYM5, ZNF221, ZNF254, ZNF280D, ZNF286B, ZNF320, ZNF355P, ZNF404, ZNF43, ZNF626, ZNF680, ZNF681, ZNF709, ZNF714, ZNF738, ZNF814, ZNF826P, ZNF829, ZRANB2
